# GOBP_ACETYL_COA_METABOLIC_PROCESS

Organism: Mus musculus
Source: MSigDB 2026.2.Mm, GO biological process

acetyl-CoA metabolic process

Members (43):
Pdhx Csl Mpc1 Nudt7 Cs Acss1 Pdha1 Acaa2 Acat1 Pdha2 Hmgcs1 Pdk3 Nudt8 Dlat Pdhb Vdac1 Pmvk Nme1 Acat2 Pdk2 Mvk Sirt4 Tpk1 Acaca Fasn
Acot12 Ppcs Acacb Acly Pgk1 Pdp1 Mpc2 Mvd Hmgcr Pdpr Dip2a Dld Pdk4 Hmgcs2 Mlycd Pdk1 Acss2 Bckdk

Exact source: GO:0006084
